autosomal recessive limb-girdle muscular dystrophy type 2A
Caenorhabditis elegans, Alliance of Genome Resources disease annotations

An autosomal recessive limb-girdle muscular dystrophy that has material basis in homozygous or compound heterozygous mutation in the gene encoding the proteolytic enzyme calpain-3 (CAPN3) on chromosome 15q15.

Identifier: DOID:0110275
Synonyms: autosomal recessive limb-girdle muscular dystrophy, 1; calpainopathy; Leyden-Moebius muscular dystrophy; LGMD2; LGMD2A; LGMDR1
Parent terms: is a autosomal recessive limb-girdle muscular dystrophy
Evidence codes: IEA electronic annotation

Associated genes (2):
- clp-7 (Calpain catalytic domain-containing protein): implicated via orthology, IEA based on CAPN3 (Hsa), Capn3 (Mmu)
- clp-1 (Calpain clp-1): implicated via orthology, IEA based on CAPN3 (Hsa), Capn3 (Mmu)
